Organism: Homo sapiens
Source: Rat Genome Database disease ontology annotations
Evidence codes: IAGP association of genotype and phenotype

Genes annotated directly (65):
- NFIX (nuclear factor I X): IAGP from ClinVar PMID:25741868
- NEXMIF (neurite extension and migration factor): IAGP from ClinVar PMID:25741868
- SHANK2 (SH3 and multiple ankyrin repeat domains 2): IAGP from ClinVar PMID:25741868
- ZMYND11 (zinc finger MYND-type containing 11): IAGP from ClinVar PMID:25217958
- KDM6A (lysine demethylase 6A): IAGP from ClinVar PMID:25741868
- KDM5C (lysine demethylase 5C): IAGP from ClinVar PMID:25741868
- TAF1 (TATA-box binding protein associated factor 1): IAGP from ClinVar PMID:25741868
- ASH1L (ASH1 like histone lysine methyltransferase): IAGP from ClinVar PMID:25741868
- GABRA2 (gamma-aminobutyric acid type A receptor subunit alpha2): IAGP from ClinVar PMID:25741868
- KMT2A (lysine methyltransferase 2A): IAGP from ClinVar PMID:25741868
- HIVEP2 (HIVEP zinc finger 2): IAGP from ClinVar PMID:22294689
- COL2A1 (collagen type II alpha 1 chain): IAGP from ClinVar PMID:10353778
- DENND5A (DENN domain containing 5A): IAGP from ClinVar PMID:27431290
- MED12 (mediator complex subunit 12): IAGP from ClinVar PMID:10405444; IAGP from ClinVar PMID:25741868
- PAK3 (p21 (RAC1) activated kinase 3): IAGP from ClinVar PMID:25741868
- CELSR1 (cadherin EGF LAG seven-pass G-type receptor 1): IAGP from ClinVar PMID:25741868
- PTEN (phosphatase and tensin homolog): IAGP from ClinVar PMID:25741868
- TCF4 (transcription factor 4): IAGP from ClinVar PMID:18414213
- CLCN3 (Cl-/H+ antiporter 3): IAGP from ClinVar PMID:24033266; IAGP from ClinVar PMID:25741868
- NRXN2 (neurexin 2): IAGP from ClinVar PMID:25741868
- MECP2 (methyl-CpG binding protein 2): IAGP from ClinVar PMID:11007980
- SCN1A (sodium voltage-gated channel alpha subunit 1): IAGP from ClinVar PMID:25741868
- BPTF (bromodomain PHD finger transcription factor): IAGP from ClinVar PMID:25741868
- POGZ (pogo transposable element derived with ZNF domain): IAGP from ClinVar PMID:25741868
- PGAP3 (post-GPI attachment to proteins phospholipase 3): IAGP from ClinVar PMID:25741868
- SATB2 (SATB homeobox 2): IAGP from ClinVar PMID:25741868
- NLGN4X (neuroligin 4 X-linked): IAGP from ClinVar PMID:25741868
- SETD1A (SET domain containing 1A, histone lysine methyltransferase): IAGP from ClinVar PMID:25741868
- CDK13 (cyclin dependent kinase 13): IAGP from ClinVar PMID:25741868
- MYT1L (myelin transcription factor 1 like): IAGP from ClinVar PMID:25741868
- KMT2D (lysine methyltransferase 2D): IAGP from ClinVar PMID:25741868
- ZNF462 (zinc finger protein 462): IAGP from ClinVar PMID:25741868
- SETD5 (SET domain containing 5): IAGP from ClinVar PMID:25741868
- SLC25A26 (solute carrier family 25 member 26): IAGP from ClinVar PMID:26522469
- RRAS2 (RAS related 2): IAGP from ClinVar PMID:24148564
- UNC45B (unc-45 myosin chaperone B): IAGP from ClinVar PMID:12356907
- PPP3CA (protein phosphatase 3 catalytic subunit alpha): IAGP from ClinVar PMID:25741868
- CLDN19 (claudin 19): IAGP from ClinVar PMID:25741868
- NSD1 (nuclear receptor binding SET domain protein 1): IAGP from ClinVar PMID:25741868
- DOCK1 (dedicator of cytokinesis 1): IAGP from ClinVar PMID:17670792
- NFIB (nuclear factor I B): IAGP from ClinVar PMID:25741868
- MED17 (mediator complex subunit 17): IAGP from ClinVar PMID:25741868
- SHANK3 (SH3 and multiple ankyrin repeat domains 3): IAGP from ClinVar PMID:25741868
- PRR12 (proline rich 12): IAGP from ClinVar PMID:25741868
- L1CAM (L1 cell adhesion molecule): IAGP from ClinVar PMID:25741868
- CTCF (CCCTC-binding factor): IAGP from ClinVar PMID:18654629
- MED13 (mediator complex subunit 13): IAGP from ClinVar PMID:25741868
- DIS3L2 (DIS3 like 3'-5' exoribonuclease 2): IAGP from ClinVar PMID:22306653
- NFIA (nuclear factor I A): IAGP from ClinVar PMID:10518556
- WAC (WW domain containing adaptor with coiled-coil): IAGP from ClinVar PMID:21522184
- ACTN2 (actinin alpha 2): IAGP from ClinVar PMID:25741868
- BRWD3 (bromodomain and WD repeat domain containing 3): IAGP from ClinVar PMID:25741868
- USP9X (ubiquitin specific peptidase 9 X-linked): IAGP from ClinVar PMID:24607389
- NRXN1 (neurexin 1): IAGP from ClinVar PMID:25741868
- STXBP1 (syntaxin binding protein 1): IAGP from ClinVar PMID:16806828
- KAT6A (lysine acetyltransferase 6A): IAGP from ClinVar PMID:25741868
- RPS6KA3 (ribosomal protein S6 kinase A3): IAGP from ClinVar PMID:10094187; IAGP from ClinVar PMID:25741868
- SON (SON DNA and RNA binding protein): IAGP from ClinVar PMID:25741868
- LMBRD2 (LMBR1 domain containing 2): IAGP from ClinVar PMID:25741868
- THOC2 (THO complex subunit 2): IAGP from ClinVar PMID:25741868
- MED13L (mediator complex subunit 13L): IAGP from ClinVar PMID:25741868
- KAT6B (lysine acetyltransferase 6B): IAGP from ClinVar PMID:25741868
- CREBBP (CREB binding lysine acetyltransferase): IAGP from ClinVar PMID:25741868
- COL4A1 (collagen type IV alpha 1 chain): IAGP from ClinVar PMID:12525718
- KANSL1 (KAT8 regulatory NSL complex subunit 1): IAGP from ClinVar PMID:25741868

Disease: body dysmorphic disorder
A somatoform disorder that involves an excessive concern about and preoccupation with a perceived defect in his or her physical features (body image).
Identifier: DOID:0060163
Synonyms: body dysmorphia; body dysmorphic disorders; Body Image Disfunction; Body Image Disfunctions; body image disorder; body image disorders
Parent terms: is a somatoform disorder
